MAPK1 (Homo sapiens): relations recorded in curated interaction databases

MAPK1 interacts with AAR2 (BioGRID) [PMID 28515276]; ABCA7 (HPRD) [PMID 16198352]; ABCE1 (BioGRID) [PMID 25659154]; ADAM15 (BioGRID) [PMID 18296648]; ADAM17 (BioGRID) [PMID 12058067]; ADRA1D (IntAct) [PMID 26617989]; ADRB2 (HPRD) [PMID 17666399]; AGAP3 (IntAct/BioGRID) [PMID 31980649]; AGO2 (IntAct) [PMID 27956702]; AGTR1 (BioGRID/HPRD) [PMID 11226259, 12473660]; AHCY (IntAct) [PMID 28877994]; AKT1 (HPRD) [PMID 16888650]; ALK (BioGRID) [PMID 14968112]; ANKRD28 (IntAct/BioGRID) [PMID 31980649]; APOD (IntAct/BioGRID) [PMID 32707033]; APP (IntAct) [PMID 32814053]; AR (BioGRID/HPRD) [PMID 9725910, 10318905]; ARHGAP45 (IntAct/BioGRID) [PMID 31980649]; ARHGAP9 (IntAct/BioGRID) [PMID 17284314]; ARHGEF2 (BioGRID) [PMID 18211802, 35831314]; ARHGEF26 (IntAct/BioGRID) [PMID 32203420]; ARRB1 (BioGRID/HPRD) [PMID 10347142]; ARRB2 (IntAct/BioGRID/HPRD) [PMID 11226259, 12473660, 15699045, 17620599, 17666399, 25241761]; ATF2 (BioGRID) [PMID 7737129, 8995385, 11865055, 31964530]; ATM (BioGRID) [PMID 12562765].
MAPK1 interacts with ATP1A1 (BioGRID) [PMID 15069082]; ATP6V1D (BioGRID) [PMID 26344197]; AVPR2 (HPRD) [PMID 12473660]; BANP (BioGRID) [PMID 26080397]; BARD1 (BioGRID) [PMID 22990118]; BCL2 (IntAct/BioGRID/HPRD) [PMID 15225643]; BCL2L11 (BioGRID) [PMID 24269611]; BCL3 (BioGRID) [PMID 28689659]; BCL6 (HPRD) [PMID 9649500]; BLNK (HPRD) [PMID 15087455]; BLVRA (IntAct/DIP/BioGRID) [PMID 18463290, 35831314]; BRAF (BioGRID/HPRD) [PMID 14654779, 18567582, 26285778]; BRCA1 (BioGRID) [PMID 18593910]; BRD4 (BioGRID) [PMID 32416067]; BRIX1 (IntAct/BioGRID) [PMID 31980649]; BTK (HPRD) [PMID 15087455]; BTRC (BioGRID) [PMID 34703820]; C10orf88 (BioGRID) [PMID 33961781]; C19orf25 (BioGRID) [PMID 33961781]; C1QBP (BioGRID/HPRD) [PMID 11866440]; C4orf36 (BioGRID) [PMID 36736316]; CACYBP (BioGRID) [PMID 21110948, 29806702]; CAD (HPRD) [PMID 12438317]; CALCOCO1 (BIND/HPRD) [PMID 15489336]; CAPN2 (BioGRID) [PMID 14993287].
MAPK1 interacts with CAPZA1 (BioGRID) [PMID 35831314]; CAPZB (BioGRID) [PMID 35271311]; CASP8 (IntAct/BioGRID/HPRD) [PMID 17290218]; CASP9 (BioGRID/HPRD) [PMID 12792650]; CAV1 (BioGRID/HPRD) [PMID 10781609, 12388423]; CCDC6 (BioGRID) [PMID 25241761]; CCND1 (BioGRID) [PMID 17205132]; CCNF (BioGRID) [PMID 36114006]; CD19 (HPRD) [PMID 10706702]; CD24 (IntAct) [PMID 22731636]; CDC25A (BioGRID) [PMID 28675297]; CDC25C (BioGRID) [PMID 16582626, 28675297]; CDK4 (IntAct/BioGRID) [PMID 24981860]; CDK5 (HPRD) [PMID 10762698]; CDKN2A (BioGRID) [PMID 24981860]; CDKN2B (BioGRID) [PMID 24981860]; CDKN2C (BioGRID) [PMID 24981860]; CDKN2D (BioGRID) [PMID 24981860]; CDX2 (HPRD) [PMID 16027724]; CEBPB (BioGRID/HPRD) [PMID 8384717, 11500490]; CENPE (BioGRID) [PMID 9744883]; CEP350 (IntAct/BioGRID) [PMID 23602568]; CEP55 (HPRD) [PMID 16198290]; CFTR (IntAct) [PMID 29924966, 36012204]; CHEK1 (BioGRID) [PMID 26344197].
MAPK1 interacts with CHEK2 (BioGRID) [PMID 26344197]; CHN1 (IntAct/BioGRID) [PMID 32296183]; CIITA (BioGRID) [PMID 18245089]; CILK1 (BioGRID) [PMID 8626561, 16954377]; CITED2 (BioGRID) [PMID 23082118]; CLIC5 (BioGRID) [PMID 33961781]; CLSPN (BioGRID) [PMID 36736316]; CLUAP1 (BioGRID) [PMID 29615496]; CMTM3 (HPRD) [PMID 15087455]; COBLL1 (IntAct) [PMID 34591642]; COP1 (IntAct/BioGRID) [PMID 31980649]; COPS6 (IntAct/BioGRID) [PMID 26267535]; CORO1C (BioGRID) [PMID 35831314]; CREBBP (BioGRID) [PMID 8941362, 29259132]; CRKL (IntAct/BioGRID) [PMID 23397142]; CRP (BioGRID) [PMID 21988832]; CSNK2A1 (BioGRID) [PMID 19941816]; CSNK2A2 (BioGRID) [PMID 35271311]; CTNND1 (BioGRID) [PMID 32010791]; CTSD (IntAct/BioGRID) [PMID 18230642, 18624398]; CTTN (IntAct) [PMID 28877994]; CUEDC1 (BioGRID) [PMID 33961781]; CUEDC2 (BioGRID) [PMID 23776205]; CUL1 (BioGRID) [PMID 34703820]; CUL7 (BioGRID) [PMID 24711643].
MAPK1 interacts with DAPK1 (BIND/BioGRID/HPRD) [PMID 15616583]; DCC (IntAct/BioGRID) [PMID 20434207]; DCUN1D1 (BioGRID) [PMID 26344197]; DDX41 (IntAct/BioGRID) [PMID 31980649]; DGCR8 (BioGRID) [PMID 24778252]; DHPS (IntAct/BioGRID) [PMID 31980649, 33961781, 34591642, 36736316]; DHRS2 (HPRD) [PMID 12054624]; DNAAF5 (BioGRID) [PMID 26344197]; DNAJC6 (BioGRID) [PMID 28675297]; DNM1L (IntAct/BioGRID) [PMID 30914652, 34965427]; DOK2 (BioGRID) [PMID 33961781]; DUSP1 (IntAct/BioGRID/HPRD) [PMID 10617468, 11278799, 16286470, 18519678, 27432908, 31980649]; DUSP10 (BioGRID) [PMID 28675297]; DUSP12 (BioGRID) [PMID 27432908, 28675297]; DUSP13A (BioGRID) [PMID 28675297]; DUSP13B (BioGRID) [PMID 28675297]; DUSP16 (BioGRID/HPRD) [PMID 11489891]; DUSP19 (BioGRID) [PMID 27432908]; DUSP2 (IntAct/BioGRID/HPRD) [PMID 16288922, 27432908, 27880917, 28675297]; DUSP3 (IntAct/BioGRID/HPRD) [PMID 10224087, 12840032]; DUSP4 (IntAct/BioGRID/HPRD) [PMID 7535768, 16038800, 27432908, 27880917, 28675297, 31980649 and 2 more]; DUSP5 (IntAct/HPRD) [PMID 15713638]; DUSP6 (IntAct/BioGRID/HPRD) [PMID 9535927, 9596579, 12840032, 15632084, 18060821, 25515236 and 6 more]; DUSP7 (IntAct/BioGRID/HPRD) [PMID 9788880, 28675297, 33961781]; DUSP8 (BioGRID) [PMID 27432908].
MAPK1 interacts with DUSP9 (IntAct/BioGRID/HPRD) [PMID 9596579, 11988087, 21908610, 27432908, 27880917, 28675297 and 2 more]; DVL2 (BioGRID) [PMID 36398662]; DYRK1B (BioGRID/HPRD) [PMID 10910078]; ECM1 (BioGRID) [PMID 33961781]; ECT2 (BioGRID) [PMID 22990118]; EFTUD2 (BioGRID) [PMID 28515276]; EGFR (HPRD) [PMID 12556561, 14612544]; EGLN3 (IntAct/BioGRID) [PMID 21988832]; EIF4EBP1 (BioGRID/HPRD) [PMID 9405468, 12665511]; ELK1 (BIND/IntAct/BioGRID/HPRD) [PMID 8586671, 8846788, 9130707, 10644696, 11279280, 11532856 and 13 more]; ELK4 (BioGRID) [PMID 9130707]; EML4 (BioGRID) [PMID 36736316]; ENAH (BioGRID) [PMID 21988832]; EP300 (BioGRID) [PMID 12588875, 17623675]; EPB41L5 (BioGRID) [PMID 33961781]; EPOR (HPRD) [PMID 12538595]; ERF (IntAct/BioGRID/HPRD) [PMID 10330152, 31980649, 33961781, 34591642]; ESR1 (BioGRID/HPRD) [PMID 7495695, 11358671, 12093745]; ESR2 (BioGRID) [PMID 11358671]; ETS1 (IntAct/BioGRID/HPRD) [PMID 16045329, 22521293, 25241761]; ETV3 (IntAct/BioGRID) [PMID 31980649]; ETV6 (BioGRID) [PMID 22593617]; EYA4 (BioGRID) [PMID 28675297]; EZH2 (BioGRID) [PMID 36517590]; FADD (IntAct) [PMID 34591642].
MAPK1 interacts with FAM133A (BioGRID) [PMID 33961781]; FAM83D (BioGRID) [PMID 33961781]; FCGR2B (BioGRID/HPRD) [PMID 9232445, 15081531]; FERMT2 (BioGRID) [PMID 26344197]; FGF5 (IntAct/BioGRID) [PMID 25241761]; FHL2 (BioGRID) [PMID 14729955]; FHL3 (HPRD) [PMID 14729955]; FOS (BioGRID/HPRD) [PMID 7816602, 11431474]; FOXO3 (BioGRID) [PMID 18204439]; FOXP1 (BioGRID) [PMID 22593617]; FRS2 (BioGRID/HPRD) [PMID 12419216, 12974390, 32296183]; FRS3 (HPRD) [PMID 15485655]; GAB1 (HPRD) [PMID 12008033, 15379552]; GAB2 (BioGRID/HPRD) [PMID 12008033, 14530346, 15356145]; GABRR1 (HPRD) [PMID 12175859]; GADD45A (BioGRID) [PMID 20932473]; GAPDH (IntAct/BioGRID) [PMID 18230642, 18624398]; GATA1 (HPRD) [PMID 15967790]; GATA2 (HPRD) [PMID 7876160]; GATA4 (BioGRID) [PMID 11585926]; GCC2 (IntAct/BioGRID) [PMID 31980649, 33961781]; GJA1 (BioGRID/HPRD) [PMID 12637502, 29931708]; GMFB (HPRD) [PMID 8639570]; GNPTAB (IntAct/BioGRID) [PMID 21988832]; GOLPH3L (BioGRID) [PMID 35831314].
MAPK1 interacts with GORASP2 (BioGRID/HPRD) [PMID 11408587]; GPS2 (BioGRID) [PMID 33961781]; GRB10 (HPRD) [PMID 15952796]; GRB2 (HPRD) [PMID 8994038]; GRN (BioGRID) [PMID 33961781]; GSK3B (BIND/BioGRID) [PMID 16039586]; GSTP1 (BioGRID) [PMID 16636664]; GTF2I (BioGRID) [PMID 11313464]; H1-10 (IntAct/BioGRID) [PMID 31980649]; H1-3 (IntAct/BioGRID) [PMID 31980649]; H1-4 (IntAct/BioGRID) [PMID 31980649]; H2AC4 (BioGRID) [PMID 19847302]; H2AC8 (BioGRID) [PMID 19847302]; H4C1 (BioGRID) [PMID 19847302]; H4C11 (BioGRID) [PMID 19847302]; H4C12 (BioGRID) [PMID 19847302]; H4C13 (BioGRID) [PMID 19847302]; H4C14 (BioGRID) [PMID 19847302]; H4C15 (BioGRID) [PMID 19847302]; H4C16 (BioGRID) [PMID 19847302]; H4C2 (BioGRID) [PMID 19847302]; H4C3 (BioGRID) [PMID 19847302]; H4C4 (BioGRID) [PMID 19847302]; H4C5 (BioGRID) [PMID 19847302]; H4C6 (BioGRID) [PMID 19847302].
MAPK1 interacts with H4C8 (BioGRID) [PMID 19847302]; H4C9 (BioGRID) [PMID 19847302]; HDAC4 (BioGRID/HPRD) [PMID 11114188]; HDAC6 (BioGRID) [PMID 24089523, 29259132]; HECTD3 (BioGRID) [PMID 28716524]; HERC3 (BioGRID) [PMID 35889210]; HEXIM1 (BioGRID) [PMID 29845934]; HIF1A (BioGRID) [PMID 12588875, 16954218, 18687685]; HLA-A (IntAct) [PMID 34591642]; HLA-B (IntAct) [PMID 17353931]; HMGA1 (BioGRID) [PMID 9341202]; HMGB1 (IntAct/BioGRID) [PMID 23602568]; HMMR (IntAct/BioGRID) [PMID 11403955, 31980649, 33961781, 35831314]; HNF4A (BioGRID) [PMID 20371703]; HNRNPR (BioGRID) [PMID 26344197]; HOMEZ (BioGRID) [PMID 32296183]; HSCB (IntAct/BioGRID) [PMID 28380382]; HSF1 (BioGRID) [PMID 10747973]; HSF4 (BioGRID/HPRD) [PMID 16581800]; HSP90AA1 (HPRD) [PMID 11748628]; HSPA1A (BioGRID) [PMID 32687490]; HSPA1B (BioGRID) [PMID 32687490]; HSPA7 (BioGRID) [PMID 32687490]; ID2 (IntAct/BioGRID) [PMID 18230642, 18624398]; IER3 (IntAct/BioGRID/HPRD) [PMID 12356731, 16456541].
MAPK1 interacts with IFI35 (IntAct/BioGRID) [PMID 18230642, 18624398]; IFNAR1 (HPRD) [PMID 9029147]; ILF3 (BioGRID) [PMID 31772275]; ILK (IntAct/BioGRID) [PMID 31980649]; ILKAP (BioGRID) [PMID 26344197]; INS (BioGRID) [PMID 32457219]; INSR (BioGRID) [PMID 11409918]; IPP (IntAct/BioGRID) [PMID 31980649, 33961781]; IQGAP1 (BioGRID/HPRD) [PMID 15655247, 1497021909368021]; IRS1 (HPRD) [PMID 16131083]; ITGAV (BioGRID/HPRD) [PMID 12177807, 23640055]; ITGB6 (BioGRID/HPRD) [PMID 11857080, 12177807]; ITPK1 (BioGRID) [PMID 26344197]; JUN (IntAct/DIP/BioGRID) [PMID 1922387, 10419510, 11431474, 14676207, 25609649, 29225075]; JUND (BioGRID/HPRD) [PMID 14676207, 16264271]; KARS1 (BioGRID) [PMID 22751010]; KATNIP (IntAct) [PMID 26714646]; KDR (BioGRID) [PMID 20190562]; KHDRBS1 (HPRD) [PMID 12478298]; KIAA1549 (BioGRID) [PMID 18567582, 26285778]; KLF11 (BioGRID/HPRD) [PMID 12006497, 15300592]; KRAS (BioGRID) [PMID 10958680]; KRT8 (BioGRID/HPRD) [PMID 11788583]; KSR1 (HPRD) [PMID 9858547, 10409742]; KSR2 (HPRD) [PMID 12975377].
MAPK1 interacts with LAMTOR2 (BioGRID) [PMID 35831314]; LAMTOR3 (BioGRID/HPRD) [PMID 11266467, 35831314]; LCK (IntAct/BioGRID/HPRD) [PMID 7499846, 8626561, 15967991]; LGALS7 (IntAct) [PMID 32707033]; LGALS7B (IntAct) [PMID 32707033]; LIFR (HPRD) [PMID 7777512]; LIPE (HPRD) [PMID 11581251]; LMBR1L (BioGRID) [PMID 31073040]; LMNB2 (BioGRID) [PMID 26344197]; LRPAP1 (HPRD) [PMID 15342917]; LRRC4 (BioGRID) [PMID 27884160]; LRRK2 (IntAct/BioGRID) [PMID 31046837]; LYN (IntAct) [PMID 22731636]; LZTS2 (IntAct/BioGRID) [PMID 31980649, 32296183]; MAFA (HPRD) [PMID 11416124]; MAFB (BioGRID) [PMID 31822558]; MAP2K1 (BIND/IntAct/DIP/BioGRID/HPRD) [PMID 8670897, 10409742, 10757792, 11134045, 11226259, 11266467 and 14 more]; MAP2K2 (BIND/IntAct/BioGRID/HPRD) [PMID 10409742, 11134045, 11823456, 12788955, 21675959, 23519423]; MAP2K3 (IntAct/BioGRID) [PMID 31980649]; MAP2K4 (BioGRID) [PMID 12788955]; MAP2K6 (BioGRID) [PMID 10512765]; MAP2K7 (BioGRID) [PMID 7499408, 15192046, 16533805]; MAP3K1 (BIND/BioGRID/HPRD) [PMID 10969079, 14500727, 14581471, 24135036]; MAP3K10 (BioGRID) [PMID 11278395]; MAP3K3 (IntAct) [PMID 16407301].
MAPK1 interacts with MAPK12 (IntAct/BioGRID) [PMID 23602568]; MAPK14 (IntAct/BioGRID/HPRD) [PMID 11157753, 12697810, 16888650, 17255949, 18586681, 21675959 and 1 more]; MAPK3 (IntAct/BioGRID/HPRD) [PMID 12473660, 16424009, 19058874, 23397142, 23602568, 26344197 and 4 more]; MAPK7 (IntAct/BioGRID) [PMID 18060821, 18084305, 31980649]; MAPK8 (IntAct/HPRD) [PMID 15778365, 16038800, 16888650]; MAPKAPK2 (BioGRID) [PMID 8995385, 12861023, 15094067, 21675959]; MAPKAPK5 (IntAct/BioGRID/HPRD) [PMID 9628874, 25241761]; MAPT (IntAct/BioGRID/HPRD) [PMID 9614189, 10762698, 35063084]; MBP (BIND/IntAct/BioGRID/HPRD) [PMID 8846788, 9596579, 9792705, 10371216, 10464310, 10958680 and 11 more]; MCL1 (BioGRID/HPRD) [PMID 15241487, 17387146]; MCM2 (BioGRID) [PMID 25963833]; MDFI (IntAct/BioGRID) [PMID 32296183]; MDP1 (BioGRID) [PMID 28675297]; ME1 (BioGRID) [PMID 34965422]; MECP2 (BioGRID) [PMID 35271311]; MET (IntAct) [PMID 34591642]; METAP2 (HPRD) [PMID 15544353]; METTL3 (BioGRID) [PMID 33217317]; MICOS10 (BioGRID) [PMID 22114354]; MITF (HPRD) [PMID 9440696]; MKNK1 (IntAct/BioGRID/HPRD) [PMID 9155017, 10922375, 31980649, 32296183, 32707033, 33961781]; MKNK2 (IntAct/BioGRID/HPRD) [PMID 9155017, 10922375, 12897141, 32707033, 33961781]; MPP2 (BioGRID) [PMID 33961781]; MRTFA (IntAct/BioGRID) [PMID 31980649]; MRTFB (IntAct/BioGRID) [PMID 31980649].
MAPK1 interacts with MSX2 (IntAct/BioGRID) [PMID 32296183]; MTIF3 (IntAct/BioGRID) [PMID 21988832]; MTMR14 (BioGRID) [PMID 28675297]; MTMR4 (BioGRID) [PMID 28675297]; MTPN (IntAct/BioGRID) [PMID 20936779]; MYB (HPRD) [PMID 8960373]; MYC (BioGRID) [PMID 7957875, 15210690, 29467282, 31638140]; MZT1 (IntAct/BioGRID) [PMID 31980649]; MZT2B (IntAct/BioGRID) [PMID 31980649]; NAPA (IntAct) [PMID 28877994]; NAPG (IntAct) [PMID 28877994]; NAV1 (IntAct/BioGRID) [PMID 23602568]; NCCRP1 (IntAct/BioGRID) [PMID 32707033]; NCOA1 (HPRD) [PMID 10660621]; NCOA3 (BioGRID/HPRD) [PMID 10866661, 15383283, 16456540]; NDE1 (HPRD) [PMID 12556484]; NEB (BioGRID) [PMID 22939629]; NEFH (HPRD) [PMID 9592082, 10762698]; NEFM (HPRD) [PMID 10762698]; NEK2 (BioGRID/HPRD) [PMID 15358203]; NGFR (HPRD) [PMID 8407983]; NHERF1 (BioGRID) [PMID 20736378]; NKAP (IntAct/BioGRID) [PMID 31980649]; NKAPL (IntAct/BioGRID) [PMID 31980649]; NKX2-1 (HPRD) [PMID 10733581].
MAPK1 interacts with NOTCH1 (IntAct/BioGRID) [PMID 23022380]; NOXA1 (BioGRID) [PMID 20110267]; NPM1 (BioGRID) [PMID 12048211]; NPTX2 (BioGRID) [PMID 33961781]; NR3C1 (HPRD) [PMID 12351702, 16888650]; NR4A1 (HPRD) [PMID 11883936]; NR4A2 (BioGRID) [PMID 17681692]; NR5A1 (HPRD) [PMID 10230405]; NRL (BioGRID) [PMID 17653056]; NTMT1 (BioGRID) [PMID 22939629]; NTRK1 (BioGRID) [PMID 25921289]; NTRK3 (HPRD) [PMID 11205744]; NUP153 (BioGRID) [PMID 17255949]; OTUB1 (IntAct/BioGRID) [PMID 26752685]; PACSIN3 (IntAct) [PMID 17353931]; PAK1 (HPRD) [PMID 15542607]; PAK2 (HPRD) [PMID 15031289]; PARP1 (IntAct/DIP) [PMID 16627622]; PAX5 (BioGRID) [PMID 22593617]; PCM1 (BioGRID) [PMID 25241761]; PDCD6IP (IntAct/BioGRID) [PMID 23602568]; PDE4D (BioGRID) [PMID 20196770]; PDLIM7 (IntAct) [PMID 28514442]; PEA15 (IntAct/BioGRID/HPRD) [PMID 11702783, 17255949, 22213050, 32296183, 33961781]; PEBP1 (BioGRID/HPRD) [PMID 10757792, 17097642].
MAPK1 interacts with PECAM1 (BioGRID) [PMID 10801826]; PFKM (BioGRID) [PMID 26344197]; PGR (BioGRID) [PMID 17081988]; PHB1 (BioGRID) [PMID 27025967]; PHF14 (BioGRID) [PMID 35271311]; PHF3 (IntAct/BioGRID) [PMID 33961781, 34591642]; PHGDH (IntAct) [PMID 28877994]; PHPT1 (BioGRID) [PMID 28675297]; PKM (BioGRID) [PMID 23178880]; PLA2G4A (BioGRID) [PMID 9468497, 21185392]; PLAGL2 (IntAct/BioGRID) [PMID 32296183]; PLAT (HPRD) [PMID 15861134]; PLCB1 (HPRD) [PMID 11481231]; PLEKHA4 (BioGRID) [PMID 31091453]; PLEKHA7 (IntAct) [PMID 28877994]; PLEKHM1 (IntAct/BioGRID) [PMID 33452816]; PLK3 (HPRD) [PMID 15021912]; PML (BioGRID) [PMID 12048211, 19861416, 22033920]; POLR2G (IntAct/BioGRID) [PMID 32296183]; PPARA (HPRD) [PMID 10187842]; PPARG (BioGRID/HPRD) [PMID 9030579, 14587029, 24623782]; PPID (IntAct/DIP) [PMID 20080742]; PPM1A (IntAct) [PMID 23560844]; PPP1CA (IntAct/HPRD) [PMID 12624094, 12840032]; PPP1CC (BioGRID) [PMID 12624094].
MAPK1 interacts with PPP1R18 (IntAct/BioGRID) [PMID 32296183]; PPP1R21 (BioGRID) [PMID 33961781]; PPP1R9B (HPRD) [PMID 15728359]; PPP2CA (IntAct/HPRD) [PMID 12624094, 12840032]; PPP2R5B (BioGRID) [PMID 16456541]; PPP2R5C (IntAct/BioGRID) [PMID 16456541]; PRDX6 (BioGRID) [PMID 19140803]; PRKCA (BioGRID) [PMID 35831314]; PRKCD (BioGRID/HPRD) [PMID 12759139, 35831314]; PRKCE (BioGRID/HPRD) [PMID 11350735]; PRKCZ (HPRD) [PMID 15721486]; PRKN (BioGRID) [PMID 22271254, 35256949]; PRNP (IntAct/BioGRID) [PMID 29791485]; PRPSAP1 (BioGRID) [PMID 21988832]; PRX (BioGRID) [PMID 36736316]; PSMA1 (IntAct/BioGRID) [PMID 32296183]; PTEN (BioGRID) [PMID 32249768]; PTGDR (BioGRID) [PMID 24493589]; PTK2 (BioGRID) [PMID 35831314]; PTP4A1 (BioGRID) [PMID 28675297]; PTP4A2 (BioGRID) [PMID 28675297]; PTPDC1 (IntAct/BioGRID) [PMID 27880917, 28675297, 32296183, 33961781]; PTPN1 (HPRD) [PMID 12082107]; PTPN12 (BioGRID) [PMID 28675297]; PTPN23 (BioGRID) [PMID 28675297].
MAPK1 interacts with PTPN5 (IntAct/BioGRID/HPRD) [PMID 9857190, 27880917, 28330616, 28675297, 33961781]; PTPN7 (IntAct/BioGRID/HPRD) [PMID 10206983, 10415025, 10702794, 12413699, 12592337, 25241761 and 2 more]; PTPRB (IntAct) [PMID 12840032]; PTPRC (BioGRID) [PMID 10415025]; PTPRE (BioGRID/HPRD) [PMID 12754301]; PTPRF (BioGRID) [PMID 26344197]; PTPRH (HPRD) [PMID 11278335]; PTPRJ (IntAct) [PMID 19494114]; PTPRR (IntAct/BioGRID/HPRD) [PMID 9857190, 10419510, 10601328, 25241761, 26186194, 27880917 and 4 more]; PTTG1 (BioGRID) [PMID 15845362]; PXN (IntAct/BioGRID/HPRD) [PMID 14636584, 24706358, 25241761, 35831314]; RABGEF1 (BioGRID) [PMID 20655225]; RAF1 (BIND/BioGRID/HPRD) [PMID 10958680, 11226259, 11409918, 15664191, 16093354, 17097642 and 2 more]; RAI1 (BioGRID) [PMID 35271311]; RALB (BioGRID) [PMID 33961781]; RAP1GAP (IntAct/BioGRID) [PMID 31980649]; RARA (IntAct/BioGRID) [PMID 12048211, 25303530]; RB1 (BIND/HPRD) [PMID 15489336]; RBM15 (BioGRID) [PMID 31980649]; RECQL4 (BioGRID) [PMID 29229926]; RELA (BioGRID) [PMID 27609421]; REST (BioGRID) [PMID 25197063]; RET (IntAct/BioGRID/HPRD) [PMID 16153436, 25241761]; RFFL (BioGRID) [PMID 33961781]; RGS19 (HPRD) [PMID 10993892].
MAPK1 interacts with RIN3 (IntAct/BioGRID) [PMID 32552912]; RMDN3 (BioGRID) [PMID 25862004]; RND2 (BioGRID) [PMID 32867814]; RNF216 (BioGRID) [PMID 31087003]; RNF25 (BioGRID) [PMID 35831314]; RNF8 (IntAct/BioGRID) [PMID 32296183]; RPL22 (IntAct/BioGRID) [PMID 31980649]; RPN1 (IntAct) [PMID 28877994]; RPRD1B (IntAct/BioGRID) [PMID 28877994, 35831314]; RPS6KA1 (IntAct/BioGRID/HPRD) [PMID 9915826, 10922375, 12594221, 12832467, 16039586, 23455922 and 7 more]; RPS6KA2 (BIND/IntAct/BioGRID/HPRD) [PMID 8939914, 9915826, 12832467, 23602568, 25852190, 31678930 and 5 more]; RPS6KA3 (IntAct/BioGRID/HPRD) [PMID 8939914, 9915826, 12016217, 12832467, 18156174, 21988832 and 7 more]; RPS6KA4 (IntAct/BioGRID/HPRD) [PMID 9687510, 10922375, 11035004, 31980649]; RPS6KA6 (BioGRID) [PMID 31678930, 33961781]; RPSA (IntAct) [PMID 28877994]; RPTOR (BioGRID) [PMID 21071439, 21325048]; RRBP1 (IntAct) [PMID 28877994]; RRM2 (BioGRID) [PMID 26344197]; RSPRY1 (IntAct) [PMID 28877994]; RUNX1 (BioGRID) [PMID 22253733]; RXRA (BioGRID/HPRD) [PMID 12048211, 20371703]; RYK (BioGRID) [PMID 21875946]; SAFB (IntAct) [PMID 28877994]; SARS2 (BioGRID) [PMID 35831314]; SCNN1G (HPRD) [PMID 11805112].
MAPK1 interacts with SCRIB (IntAct) [PMID 20622900]; SCRN3 (BioGRID) [PMID 33961781]; SDC4 (IntAct) [PMID 28877994]; SEC13 (IntAct) [PMID 28877994]; SEC16A (IntAct/BioGRID) [PMID 31980649]; SEC23A (IntAct) [PMID 28877994]; SEC23B (IntAct) [PMID 28877994]; SEC24C (IntAct) [PMID 28877994]; SEH1L (IntAct) [PMID 28877994]; SEMA7A (IntAct) [PMID 28877994]; SEPHS1 (IntAct) [PMID 28877994]; SEPTIN2 (IntAct) [PMID 28877994]; SEPTIN7 (IntAct) [PMID 28877994]; SERPINH1 (IntAct) [PMID 28877994]; SET (IntAct) [PMID 28877994]; SETD1A (IntAct) [PMID 28877994]; SF1 (IntAct) [PMID 28877994]; SFPQ (IntAct/BioGRID) [PMID 20371701, 28877994]; SGF29 (IntAct) [PMID 28877994]; SGTA (IntAct) [PMID 28877994]; SH2D3C (HPRD) [PMID 10692442]; SH3GL1 (IntAct) [PMID 28877994]; SH3KBP1 (IntAct) [PMID 28877994]; SHANK3 (BioGRID) [PMID 21988832]; SHC1 (IntAct/DIP/BioGRID/HPRD) [PMID 10996427, 23584453].
MAPK1 interacts with SHKBP1 (IntAct) [PMID 28877994]; SIPA1L3 (IntAct) [PMID 28877994]; SLBP (IntAct) [PMID 28877994]; SLC25A23 (BioGRID) [PMID 36736316]; SLC25A25 (BioGRID) [PMID 36736316]; SLC9A1 (HPRD) [PMID 15253667]; SMAD1 (BioGRID/HPRD) [PMID 9335504, 17289590, 18045539, 19914168]; SMAD2 (HPRD) [PMID 10197981]; SMAD3 (IntAct/BioGRID/HPRD) [PMID 16156666, 18729074, 19914168]; SMAD4 (HPRD) [PMID 12801888]; SMCHD1 (IntAct) [PMID 34591642]; SMN1 (IntAct) [PMID 28877994]; SMN2 (IntAct) [PMID 28877994]; SMTN (IntAct) [PMID 28877994]; SNAI1 (IntAct/DIP) [PMID 23644467]; SNCA (BioGRID/HPRD) [PMID 11279280, 12121974]; SNCG (BioGRID/HPRD) [PMID 12121974]; SNRNP27 (BioGRID) [PMID 33961781]; SNRNP70 (IntAct) [PMID 28877994]; SNW1 (IntAct) [PMID 28877994]; SNX9 (IntAct) [PMID 28877994]; SORBS1 (IntAct) [PMID 28877994]; SORBS2 (IntAct) [PMID 28877994]; SORBS3 (BioGRID/HPRD) [PMID 15184391]; SOS1 (HPRD) [PMID 8816480].
MAPK1 interacts with SOX10 (BioGRID) [PMID 29295999]; SP1 (BioGRID/HPRD) [PMID 11904305, 17889508]; SPAG9 (BioGRID) [PMID 33961781]; SPANXN4 (BioGRID) [PMID 33961781]; SPINT1 (IntAct) [PMID 28877994]; SPOP (BioGRID) [PMID 31772275]; SPTAN1 (IntAct) [PMID 28877994]; SPTBN1 (IntAct) [PMID 28877994]; SQSTM1 (IntAct/BioGRID) [PMID 20974803, 28877994]; SRC (IntAct/BioGRID/HPRD) [PMID 16888650, 23242524, 28877994]; SREBF1 (BioGRID/HPRD) [PMID 10627507, 10915800]; SREBF2 (BioGRID/HPRD) [PMID 10627507, 14988395]; SRRM2 (IntAct) [PMID 28877994]; SRRT (IntAct) [PMID 28877994]; SSR1 (IntAct) [PMID 28877994]; STAB2 (BioGRID) [PMID 18387958]; STAT3 (BioGRID/HPRD) [PMID 11350938, 15979846]; STAT5A (IntAct/BioGRID/HPRD) [PMID 10194762, 10996427, 25241761]; STAT5B (BioGRID/HPRD) [PMID 10996427, 35831314]; STOML2 (IntAct) [PMID 28877994]; STON2 (IntAct) [PMID 28877994]; STXBP1 (IntAct/BioGRID) [PMID 32296183]; STYX (BioGRID) [PMID 28007894]; SUPT20H (BioGRID) [PMID 21988832]; SURF6 (BioGRID) [PMID 33961781].
MAPK1 interacts with SYNE1 (BioGRID) [PMID 19861416]; SYNE2 (BioGRID) [PMID 19861416]; TCF20 (BioGRID) [PMID 35271311]; TCF3 (HPRD) [PMID 14592976]; TFCP2 (BioGRID) [PMID 15857981]; TGIF1 (HPRD) [PMID 11226163]; TH (BioGRID/HPRD) [PMID 1347949, 14570886]; TIAL1 (BioGRID) [PMID 20932473]; TLE5 (IntAct/BioGRID) [PMID 32296183]; TNFRSF1A (BioGRID/HPRD) [PMID 11606045, 19850087]; TNFRSF25 (BioGRID/HPRD) [PMID 11606045]; TNFSF11 (HPRD) [PMID 10635328]; TNIK (IntAct) [PMID 17353931]; TNIP1 (BIND/IntAct/BioGRID/HPRD) [PMID 12220502, 21988832, 26046540]; TNIP2 (BioGRID) [PMID 21988832]; TNKS2 (BioGRID) [PMID 10988299]; TNS2 (BioGRID) [PMID 28675297]; TOB1 (BioGRID/HPRD) [PMID 12151396]; TOP2A (BioGRID) [PMID 10207078]; TP53 (IntAct/BioGRID/HPRD) [PMID 10958792, 11409876, 15867353, 21147777, 21675959, 23443559 and 1 more]; TP53BP1 (BioGRID) [PMID 22990118]; TPD52 (BioGRID) [PMID 35194188]; TPR (BioGRID/HPRD) [PMID 12594221, 24938596]; TRAP1 (BioGRID) [PMID 28099845]; TRAPPC4 (IntAct) [PMID 21826244].
MAPK1 interacts with TRIM16 (BioGRID) [PMID 36736316]; TRIM25 (IntAct/BioGRID) [PMID 29117863, 31980649]; TRIM67 (BioGRID) [PMID 36215168]; TRPS1 (BioGRID) [PMID 33961781]; TSC2 (BIND/BioGRID/HPRD) [PMID 15851026]; TTN (BioGRID) [PMID 22778266]; TUBG1 (IntAct/BioGRID) [PMID 31980649]; TUBG2 (IntAct/BioGRID) [PMID 31980649]; TUBGCP2 (IntAct/BioGRID) [PMID 31980649]; TUBGCP3 (IntAct/BioGRID) [PMID 31980649]; TUBGCP4 (IntAct/BioGRID) [PMID 31980649]; TULP3 (BioGRID) [PMID 33187986, 33961781]; TXNIP (BioGRID) [PMID 31320475]; UBE3A (BioGRID) [PMID 29263404]; UBQLN2 (BioGRID) [PMID 33277362, 36644234]; UBR5 (BioGRID/HPRD) [PMID 12594221]; UBTF (BioGRID/HPRD) [PMID 11741541]; USP34 (BioGRID) [PMID 36736316]; UXS1 (BioGRID) [PMID 33961781]; VAV1 (BIND/BioGRID/HPRD) [PMID 8900182, 9013873]; VCAM1 (IntAct) [PMID 22623428]; VCP (BioGRID) [PMID 23383273, 35562734]; VDAC1 (BioGRID) [PMID 19847302]; VDR (BioGRID) [PMID 20371703]; VIRMA (BioGRID) [PMID 29507755].
MAPK1 interacts with WDCP (IntAct/BioGRID) [PMID 31980649]; WDR5 (BioGRID) [PMID 33022573]; WDR83 (BioGRID) [PMID 15118098]; WTAP (BioGRID) [PMID 33217317]; WWOX (BioGRID) [PMID 27845895]; XPO5 (BioGRID) [PMID 35831314]; XPO6 (BioGRID) [PMID 26344197]; YBX1 (IntAct/BioGRID/HPRD) [PMID 16198352]; YBX3 (IntAct/BioGRID) [PMID 16198352]; ZBTB42 (IntAct/BioGRID) [PMID 32296183]; ZC3HC1 (BioGRID) [PMID 22955283, 33961781]; ZCCHC4 (BioGRID) [PMID 36736316]; ZDHHC5 (IntAct) [PMID 31402609]; ZFP36 (HPRD) [PMID 7768935]; ZNF263 (BioGRID) [PMID 32051553]; ZNF444 (BioGRID) [PMID 33961781]; ZNF521 (BioGRID) [PMID 22593617]; ZRANB1 (BioGRID) [PMID 35944360].
MAPK1 is in a complex with ARHGEF2 (CORUM) [PMID 24706358]; BLVRA (CORUM) [PMID 22065579]; CD44 (CORUM) [PMID 17392272]; HDAC4 (CORUM) [PMID 11114188]; HMMR (CORUM) [PMID 17392272]; KDR (CORUM) [PMID 20501673]; LAMTOR2 (CORUM) [PMID 11266467]; LAMTOR3 (CORUM) [PMID 11266467]; MAPK3 (CORUM) [PMID 17392272, 20501673, 24706358]; PRKCA (CORUM) [PMID 20501673]; PRKCD (CORUM) [PMID 22065579]; PTK2 (CORUM) [PMID 16849556]; PXN (CORUM) [PMID 16849556, 24706358]; S1PR1 (CORUM) [PMID 20501673]; S1PR2 (CORUM) [PMID 20501673]; S1PR3 (CORUM) [PMID 20501673]; S1PR5 (CORUM) [PMID 20501673].